cell-cell junction organization
Danio rerio, FishEnrichr library Phenotype GeneRIF

Set type: genes linked to the term through PubMed papers that mention both

Genes (10):
ctbp1, ctbp2l, entpd1, gja1b, mmp11a, mmp11b, panx1a, prnpa, serpinh1b, tjp1a
